Organism: Homo sapiens
Source: Alliance of Genome Resources disease annotations
Evidence codes: IAGP association of genotype and phenotype

Associated genes (1):
- NFKB1 (nuclear factor kappa B subunit 1): implicated, IAGP

Disease: common variable immunodeficiency 12
A common variable immunodeficiency that is characterized by recurrent infections and associated with hypogammaglobulinemia and that has material basis in heterozygous mutation in the NFKB1 gene on chromosome 4q24.
Identifier: DOID:0081154
Synonyms: CVID12; NFKB1 deficiency; NFKB1-RELATED CONDITION; NFKB1-RELATED DISORDERS
Parent terms: is a autosomal dominant disease; is a common variable immunodeficiency
